Kinase: EPHA8 (EPH receptor A8)
Organism: Homo sapiens
Source: KEA3, prePPI library
Content: binding partners predicted by PrePPI

Interacting proteins (400):
LMTK1, GRB10, ERBB2, SAMD1, PHACTR3, EFNA5, DCLK1, MOS, ESR2, PHKG2, EPHB6, SOCS1, SAMD7, MERTK, FGFR4, FER, HCK, CCND1, SH2D6, GRB7, TP73, SRPK2, MYLK3, MAPK8IP2, CILP2,
PTPRN2, ANKK1, KALRN, AJAP1, PDPK1, PDGFRB, PSMC5, MAPK11, CBL, BMPR1B, ARHGAP23, CAMKK2, KDR, PPP1R12B, FGF22, PDGFRA, BTK, CD8B, STK11, CASKIN1, CCND3, MYLK2, ANKRD24, ESPNL, MAPKAPK2,
DMPK, ERBB4, ESPN, EPHA2, ROR1, LCP2, ABL2, COLEC11, ASB10, PKN1, PRKCQ, OTUD7A, EPHA6, PLS3, CTNNB1, PAK5, TRIM28, PKMYT1, FGFR3, ASB15, PRKCD, GAB1, ZNF746, RPS6KA4, KIT,
CAMKK1, MPZL1, BRSK1, PPP1R16A, FLT4, CBLC, SMAD3, FGFR1, IRS1, MAP4K2, HAPLN2, GHRHR, STYK1, JAK3, CSK, HNF4A, FYN, PTEN, PRKACB, GRK1, ULK1, CSF1R, DMRTB1, MAPK6, MAP3K20,
AKT2, IL31RA, MAP3K13, ESR1, AKT1, INPPL1, SAMD10, SAMD14, ARAF, DDX3X, CDK5R1, KSR1, PAK1, TEC, KSR2, SNCA, PDCD1, BRAF, MAPK1, FGR, PTK7, GDF2, KLRG2, GH1, INSRR,
MXRA8, GRK5, ANKS1A, IRAK3, AK4, NRP1, PSKH1, NEK8, ANKS1B, SH2B2, ASB11, GRB2, PLK5, TSSK6, CDK5, MAP3K7, IHH, MAP3K11, NTRK3, APP, SOCS3, MAPK12, CDK2, MUSK, STAT5A,
PIK3R3, DIPK2B, SHC1, YES1, NCK1, PRKD1, FGF4, ACVRL1, CACNA1A, TSSK2, PHKG1, RELA, LCK, ABL1, DCLK2, SOCS7, ASZ1, EPHA4, INSR, EPHB2, TSSK1B, EFNA1, MAPK8IP3, PTPN2, HSPA4,
MAP3K19, RPS6KL1, FN1, ERN1, JAK2, DDR2, SHC3, LRRC24, DDR1, TIE1, ASB12, PRKCZ, USH1G, MAPK15, MYOD1, DYRK1B, FLT3, AXL, GRK2, GSG1L, MAPK3, MAPK8, IRS2, SBK1, EPHA1,
ATXN1, DAXX, MAP3K10, CDK4, MAP2K2, NTRK2, MAPK4, TYRO3, CDK6, TRIM46, CD8A, SHH, RYK, GLI1, MAPK8IP1, SORBS1, ASGR1, LTK, MINK1, ADRB2, RAF1, TNK1, FASLG, MARK4, HRH3,
PKDCC, PRKACG, BLK, BMX, ANKRD34A, MAP3K6, FGFR2, CD4, ABHD1, TNK2, TNKS, F7, ZEB2, TGFBR1, MAP2K7, NCK2, STAT1, ROR2, MAP3K14, MAP3K4, DARS2, PTPN11, PIK3CG, LIMK1, DHH,
ASB18, EGFR, EPHA10, STKLD1, SFN, PTK2, ROS1, ROCK1, AR, IRAK1, GJA8, TNNI3K, STK32C, ANKRD55, GUCY2D, CCNB1, STAT3, RET, GUCY2F, CDC42BPG, ALK, ACVR1C, FES, ESRRB, CATSPER4,
ACVR1B, FGF3, CAMKV, BCAR1, ATM, FGF16, CDK5R2, TEX14, TGFBR2, JAK1, PDZD7, PTPN1, EIF2AK3, LYN, PKM, CAMK2B, STK3, TRIB3, BMPR2, PPP1R27, FLNA, LRRK2, LATS1, FKBP4, PTK6,
GSK3B, PTK2B, FOXN4, TRIO, PAK4, ANKRD37, ASB16, ITK, PTPRT, FRS3, G3BP1, EPHA7, WNK2, PIK3R1, NRTN, MATK, EFNA4, CAMK2A, PACSIN1, PRKACA, AMHR2, CDK18, NYAP1, STAT5B, PLA2G6,
IKBKE, TTBK1, EPHA8, NKX3-1, AIPL1, EPHB3, EPHB1, MET, FOXO1, KDM6B, PRKCE, MARK2, EFNB3, FLT1, ARRB2, TSSK3, CD7, SRC, EPHA3, ERN2, STMN4, ILK, DIPK1B, HAPLN4, EFNA2,
BCR, BRSK2, CDK1, MAP3K3, PRKCB, DGKD, PFKFB1, PAK3, MAP3K5, NEK9, CCNP, PAK2, PRR30, GRK7, MYLK, TEK, HIPK4, ITGB3, CSNK1E, STK25, GAREM2, FGF6, EPHB4, MST1R, SYK,
CCNE1, ABI1, ERBB3, PRKCG, PSKH2, MAP3K9, NTRK1, GSK3A, TXK, ACVR1, CNKSR1, MAST1, CSNK2A3, LRRK1, CSNK2A1, MAP4K1, ZAP70, IGF1R, EPHA5, SRMS, FRK, PRKCA, NOTCH1, GAS2L2, VTN
